Organism: Mus musculus
Source: miEAA, miRTarBase mature

microRNAs (8):
mmu-miR-3087-3p, mmu-miR-5125, mmu-miR-1981-5p, mmu-miR-3470b, mmu-miR-150-5p, mmu-miR-3110-5p, mmu-miR-5127, mmu-miR-1971

microRNA set: Pla2g2d
